astrocyte development
Homo sapiens, miEAA, miRPathDB GO Biological process mature

microRNAs (5):
- hsa-miR-125b-5p
- hsa-miR-451a
- hsa-miR-146a-5p
- hsa-miR-146b-5p
- hsa-miR-452-5p
